positive regulation of cell-cell adhesion mediated by cadherin (GO:2000049)
Homo sapiens, miEAA, GO Annotations indirect mature

microRNAs (158):
hsa-miR-557, hsa-miR-193b-5p, hsa-miR-5009-5p, hsa-miR-6732-5p, hsa-miR-1303, hsa-miR-507, hsa-miR-29c-3p, hsa-miR-6832-3p, hsa-miR-548d-3p, hsa-miR-584-5p, hsa-miR-548e-5p, hsa-miR-200a-3p, hsa-miR-6835-3p, hsa-miR-29b-3p, hsa-miR-432-5p, hsa-miR-450a-1-3p, hsa-miR-6794-5p, hsa-miR-485-5p, hsa-miR-1185-1-3p, hsa-miR-4715-3p, hsa-miR-615-3p, hsa-miR-876-5p, hsa-miR-506-3p, hsa-miR-218-5p, hsa-miR-4723-3p,
hsa-miR-548x-3p, hsa-miR-4685-3p, hsa-miR-1290, hsa-miR-6892-3p, hsa-miR-548am-3p, hsa-miR-383-3p, hsa-miR-7111-3p, hsa-miR-4668-5p, hsa-miR-3191-5p, hsa-miR-548j-3p, hsa-miR-4801, hsa-miR-548z, hsa-miR-6887-3p, hsa-miR-194-5p, hsa-miR-3167, hsa-miR-324-3p, hsa-miR-320a-3p, hsa-miR-548ac, hsa-miR-450b-5p, hsa-miR-574-5p, hsa-miR-3187-3p, hsa-miR-548bb-3p, hsa-miR-4772-3p, hsa-miR-4768-5p, hsa-miR-6809-3p,
hsa-miR-758-5p, hsa-miR-3173-3p, hsa-miR-548ah-3p, hsa-miR-548aj-3p, hsa-miR-107, hsa-miR-4686, hsa-miR-548ae-3p, hsa-miR-4716-5p, hsa-miR-197-3p, hsa-miR-6881-3p, hsa-miR-6809-5p, hsa-miR-29a-3p, hsa-miR-3680-3p, hsa-miR-17-5p, hsa-miR-3064-3p, hsa-miR-192-5p, hsa-miR-411-3p, hsa-miR-4287, hsa-miR-588, hsa-miR-106a-3p, hsa-miR-548c-3p, hsa-miR-8058, hsa-miR-215-5p, hsa-miR-30d-5p, hsa-miR-4799-5p,
hsa-miR-103a-3p, hsa-miR-3183, hsa-miR-23a-3p, hsa-miR-548h-3p, hsa-miR-4731-3p, hsa-miR-3127-3p, hsa-miR-548s, hsa-miR-19a-3p, hsa-miR-4755-3p, hsa-miR-330-3p, hsa-miR-4529-3p, hsa-miR-187-3p, hsa-miR-182-5p, hsa-let-7a-5p, hsa-miR-15b-5p, hsa-miR-195-5p, hsa-miR-2276-3p, hsa-miR-1269a, hsa-miR-939-5p, hsa-miR-1185-2-3p, hsa-miR-802, hsa-miR-212-5p, hsa-miR-30b-5p, hsa-miR-93-5p, hsa-miR-548aq-3p,
hsa-miR-4469, hsa-miR-204-5p, hsa-miR-6867-3p, hsa-miR-1343-5p, hsa-miR-27b-5p, hsa-miR-5582-3p, hsa-miR-34c-5p, hsa-miR-7113-3p, hsa-miR-4640-3p, hsa-miR-4716-3p, hsa-miR-6716-5p, hsa-miR-6756-3p, hsa-miR-497-5p, hsa-miR-224-5p, hsa-miR-424-5p, hsa-miR-625-5p, hsa-miR-6805-5p, hsa-miR-16-5p, hsa-miR-30e-5p, hsa-miR-4278, hsa-miR-19b-3p, hsa-miR-212-3p, hsa-miR-6891-5p, hsa-miR-6131, hsa-miR-92a-3p,
hsa-miR-379-3p, hsa-miR-496, hsa-miR-483-5p, hsa-miR-346, hsa-miR-30c-5p, hsa-miR-484, hsa-miR-210-3p, hsa-miR-4781-3p, hsa-miR-155-5p, hsa-miR-15a-5p, hsa-miR-105-5p, hsa-miR-1269b, hsa-miR-4779, hsa-miR-4435, hsa-miR-199a-3p, hsa-miR-211-5p, hsa-miR-4687-5p, hsa-miR-6833-3p, hsa-miR-4753-5p, hsa-miR-218-2-3p, hsa-miR-6838-5p, hsa-miR-214-3p, hsa-miR-5700, hsa-miR-3148, hsa-miR-124-3p,
hsa-miR-4428, hsa-let-7b-5p, hsa-miR-3663-5p, hsa-miR-30a-5p, hsa-miR-3065-3p, hsa-miR-335-5p, hsa-miR-6769b-3p, hsa-miR-6780a-3p
